RNA polyadenylation at postsynapse
Homo sapiens, SynGO

GO term: GO:0140235

Annotated genes (1):
- TENT2 (terminal nucleotidyltransferase 2): PMID 22727665 (cultneuron, fish, antibody)
